# HCFC1 CH12.LX mm9

Organism: Mus musculus
Source: Enrichr library ENCODE TF ChIP-seq 2015
Set type: target genes near binding peaks of a transcription factor in ChIP experiments
Resource: http://genome.ucsc.edu/ENCODE/downloads.html

Genes (2000):
1110038B12Rik, 1110059G10Rik, 1300002E11Rik, 1600023N17Rik, 1700001G11Rik, 1700003G18Rik, 1810024B03Rik, 1810030O07Rik, 1810044D09Rik, 1810062O18Rik, 2010109A12Rik, 2210016L21Rik, 2310033P09Rik, 2410004B18Rik, 2410012E07Rik, 2510002D24Rik, 2510039O18Rik, 2610005L07Rik, 2610035D17Rik, 2610507I01Rik, 2700049A03Rik, 2810021J22Rik, 2810029C07Rik, 2810408I11Rik, 2900009J06Rik,
3300002I08Rik, 3300005D01Rik, 4833439L19Rik, 4930465K10Rik, 4930473A02Rik, 4930478L05Rik, 4930483J18Rik, 4930503L19Rik, 4930563E22Rik, 4933408J17Rik, 5730455P16Rik, 5830454E08Rik, 6030458C11Rik, 6230400D17Rik, 6330418K02Rik, 6530402F18Rik, 6720483E21Rik, 9430018G01Rik, 9430083A17Rik, 9430091E24Rik, 9530051G07Rik, A230056J06Rik, A330069E16Rik, A4galt, A730017L22Rik,
A930005H10Rik, AA414768, AA543186, Aacs, Aars1, Abcb10, Abcb7, Abcc5, Abcf1, Abcg2, Abhd1, Abhd10, Abhd16a, Abhd17a, Abhd6, Abhd8, Abt1, Abtb2, Abtb3, Acad10, Acadl, Acadm, Acat1, Acot9, Acox1,
Acsf3, Actg1, Actr10, Actr1b, Adam9, Adck5, Adpgk, Adprm, Adsl, ADSS, Aen, Afmid, Agk, Agpat1, Agtrap, Ahdc1, AI413582, AI467606, AI506816, Akap13, Akap8, Akap9, Akna, Akr1a1, Akr1c12,
Akr1c13, Akr7a5, Akt2, Alas1, Alg10, Alg11, Alg13, Alg14, Alg8, Alkbh5, Alkbh7, Amer3, Amz2, Anapc5, Angel1, Ankib1, Ankrd16, Ankrd26, Ankrd27, Ankrd39, Ankrd46, Anks3, Ano8, Antxr2, Anxa4,
Ap2b1, Ap2m1, Ap2s1, Ap3s2, Ap4e1, Apc, Apeh, Aplf, App, Araf, Arap1, Arf4, Arfgef2, Arhgap18, Arhgap33, Arhgap45, Arhgef12, Arhgef9, Arid3a, Arid5a, Arl15, Arl16, Arl2bp, Arl4a, Arl5a,
Arl6ip4, Arl8b, Armc6, Armcx3, Armh3, Arpc1a, Arrdc3, Arsk, Asb1, Asb13, Asph, Aspm, Asrgl1, Atad2, Atf3, Atf4, Atf6b, Atg12, Atg16l1, Atg2a, Atg4a, Atg4d, Atg5, Atl2, Atox1,
Atp5f1e, Atp5me, Atp5mj, Atp5pd, Atp6ap1, Atp6ap2, Atp6v0b, Atp6v0c, Atp6v0c-ps2, Atp6v1e1, Atrip, AU040320, Aven, AW146154, AW209491, AW554918, Axin1, AY074887, B230217O12Rik, B3galt4, Babam1, Bag5, Bambi-ps1, Banf1, Bbln,
Bbof1, Bbs1, Bbs5, Bbs7, BC003965, BC017158, BC028528, BC029722, BC030867, BC037034, BC037704, BC051142, BC056474, BC068281, BC090627, Bcap29, Bcap31, Bcl10, Bcl2a1a, Bcl2a1b, Bcl2l12, Bclaf1, Bclaf3, Bet1, Bhlhb9,
Bicd2, Bkgd, Bloc1s5, Bltp1, Bltp2, Blvra, Blzf1, Bnip1, Bnip2, Bola3, Bpnt1, Brca2, Brip1, Bscl2, Btrc, C030006K11Rik, C1ra, C2cd2l, C2cd3, C87436, C920009B18Rik, C920021L13Rik, Cab39, Cabin1, Cabyr,
Cacfd1, Cad, Calcoco1, Calr, Calr3, Cand1, Capns1, Carinh, Cars1, Casc3, Casp9, Cat, Cc2d1a, Cc2d1b, Ccar2, Ccdc124, Ccdc126, Ccdc127, Ccdc134, Ccdc137, Ccdc15, Ccdc167, Ccdc22, Ccdc25, Ccdc39,
Ccdc40, Ccdc50, Ccdc57, Ccdc59, Ccdc62, Ccdc66, Ccdc69, Ccdc85b, Ccdc87, Ccdc93, Ccl25, Ccm2, Ccnb1, Ccnd3, Ccndbp1, Ccpg1, Ccs, Cd164, Cd19, Cd24a, Cd2bp2, Cdadc1, Cdc14a, Cdc23, Cdc25b,
Cdc26, Cdc37, Cdc40, Cdc50a, Cdc5l, Cdc7, Cdc73, Cdca2, Cdca8, Cdip1, Cdk10, Cdk13, Cdk17, Cdk4, Cdk5rap1, Cdk5rap2, Cdk5rap3, Cdkn3, Cenpn, Cep162, Cep20, Cep350, Cep76, Cep85, Cep85l,
Cetn2, Cfap119, Cfap20, Cfap65, Cfap68, Cfdp1, Champ1, Chchd1, Chchd6, Chek1, Chek2, Cherp, Chkb, Chlsn, Chmp1a, Chmp2b, Ciao1, Ciao3, Cipc, Cks1b, Clasrp, Clcn7, Clk2, Clk4, Clpb,
Cltc, Cluh, Cmss1, Cndp2, Cnep1r1, Cnot11, Cnst, Coa6, Coa8, Coasy, Cog2, Cog8, Colgalt1, Commd4, Copb2, Copg1, Copg2, Cops3, Cops4, Cops7a, Coq10b, Coq8b, Cox15, Cox19, Cox5b,
Cox7a2l, Cox8a, Cpap, Cpsf1, Cpt2, Creb3, Creg1, Cry2, Csf1, Csgalnact1, Csnk1g3, Csnk2a1, Cspp1, Csrp1, Cst3, Cstpp1, Ctdsp1, Cth, Ctnnal1, Ctnnb1, Ctnnbl1, Ctr9, Cttnbp2nl, Ctu1, Ctu2,
Cul2, Cutc, Cwc25, Cxcr4, Cyb5d2, Cyb5r4, Cyba, Cyc1, Cyp20a1, Cyp2u1, Cyp4f16, Cyth2, D030028A08Rik, D130017N08Rik, D16Ertd472e, D17H6S53E, D8Ertd738e, Daam1, Daglb, Dapk3, Dars2, Dbt, Dcaf5, Dclre1b, Dcps,
Dctn3, Dctn5, Dcun1d1, Dcun1d5, Dcxr, Ddi2, Ddit3, Ddost, Ddt, Ddx1, Ddx19a, Ddx23, Ddx51, Ddx59, Ddx6, Decr1, Dele1, Dennd10, Depdc1b, Depdc5, Derl1, Desi2, Dgcr8, Dgke, Dgki,
Dhdds, Dhdh, Dhfr, Dhrs1, Dhx33, Dhx34, Dhx37, Diablo, Diaph3, Dip2b, Dis3l2, Dlec1, Dlg1, Dlst, Dmac1, Dmap1, Dna2, Dnaaf4, Dnajb1, Dnajb13, Dnajb9, Dnajc13, Dnajc15, Dnajc17, Dnajc19,
Dnajc25, Dnajc9, Dnal1, Dnal4, Dnase1l1, Dnase2a, Dnmt3b, Dnttip1, Dnttip2, Dohh, Dolk, Dolpp1, Dpcd, Dph2, Dph3, Dpm3, Dpp9, Dqx1, Drc7, Drg2, Dstyk, Dtl, Dtx3, Dtx3l, Dus1l,
Dusp16, Dvl3, Dxo, Dync2h1, Dynlrb1, Dynlt1a, E2f2, E2f4, E2f7, Ebi3, Ece1, Ech1, Echdc1, Echdc2, Eci1, Eci2, Ecsit, Edc3, Edem2, Edrf1, Eef1akmt1, Eef1b2, Eef1d, Eef2, Efr3a,
Eftud2, Ehbp1l1, Ehd3, Ei24, Eif1a, Eif1ax, Eif1b, Eif2ak1, Eif2ak2, Eif2b2, Eif2b3, Eif2d, Eif3a, Eif3c, Eif3g, Eif4a1, Eif4ebp1, Eif4h, Elmo2, Elmod3, Elovl1, Emc3, Emc4, Emd, Emg1,
Eml2, Emsy, Enkd1, Eno4, Enox2, Enpp4, Entpd5, Entpd6, Entpd7, Eogt, Epb41, Epb41l2, Epc1, Eps15l1, Eral1, Ercc8, Ergic3, Ero1b, Erp44, Esd, Esf1, Espl1, Erf, Etfrf1, Ets1,
Etv3, Etv6, Exoc1, Exoc3, Exoc4, Exoc5, Exoc6b, Exosc1, Exosc2, Exosc3, Exosc6, Ext2, Extl2, Extl3, Eya3, Ezh1, Faap100, Fads6, Faf1, Fah, Faim, Fam107b, Fam110a, Fam114a2, Fam120b,
Fam124b, Fam174a, Fam199x, Fam227a, Fam32a, Fam43a, Fam89a, Fanca, Fancd2, Far1, Fastk, Fau, Fbxl12os, Fbxl13, Fbxl14, Fbxl17, Fbxl20, Fbxl9, Fbxo21, Fbxo22, Fbxo25, Fbxo34, Fbxo47, Fbxo48, Fbxw2,
Fcer1g, Fcf1, Fcgr4, Fdx2, Fdxacb1, Fermt3, Fez2, Fgfr1op2, Fhl4, Fhod1, Fibp, Fignl1, Fis1, Fkbp14, Fkbp1a, Fkbpl, Flii, Flna, Flnb, Flot2, Flt3l, Flywch1, Fmnl3, Fnta, Fpgs,
Fpgt, Fra10ac1, Fto, Fuca1, Fuca2, G6pc3, Gabarap, Azin2, Galk2, Galns, Galnt1, Ganab, Gatad2a, Gatd3a, Gba1, Gbf1, Gcc2, Gcdh, Gcfc2, Gclc, Gcsh, Gdap1, Gde1, Gemin7, Gfer,
Gfm2, Gfod1, Ghdc, Gigyf2, Gimap5, Ginm1, Gins4, Gle1, Glipr2, Glmn, Glmp, Glod4, Glrx, Gm10033, Gm10785, Gm12191, Gm12250, Gm13544, Gm14023, Gm14325, Gm14326, Gm15417, Gm15760, Gm16023, Gm16386,
Gm19710, Gm2518, Gm4262, Gm4532, Gm4925, Gm5617, Gm5622, Gm805, Gmnn, Gmppb, Gmpr2, Gngt2, Gnpda2, Gnptab, Gnptg, Gns, Golga2, Golga7, Golm1, Gopc, Gosr1, Gpaa1, Gpatch8, Gpcpd1, Gphr,
Gpi1, Gpkow, Gpn1, Gpn2, Gpr65, Gprasp3, Gps1, Gpsm1, Gpsm3, Gpt2, Gpx4, Grhpr, Grina, Grn, Grwd1, Gsdmd, Gss, Gsto2, Gstt3, Gtf2e1, Gtf2h1, Gtf2h3, Gtf2ird2, Gtf3a, Gypc,
Gzf1, H13, H2-Eb2, H2-Q4, H2aj, H2bc12, H2bc18, H2bc8, H3c8, Haghl, Haus5, Haus7, Haus8, Hax1, Hbp1, Hccs, Hdac10, Hdac3, Hdac8, Hddc3, Heatr5a, Hectd4, Helz2, Hemk1, Hexa,
Hexb, Hhex, Hibch, Hif1an, Hirip3, Hk2, Hltf, Hmces, Hmgcl, Hmgcr, Hmgn1, Hmgn5, Hmgxb3, Hmgxb4, Hmox1, Hnrnph1, Hnrnpll, Homez, Hpf1, Hps4, Hps6, Hsd17b8, Hsp90ab1, Hspa14, Hspa4l,
Hspa5, Hspd1, Htt, Hus1b, I730030J21Rik, Dap, Ice2, Icmt, Ids, Idua, Ier2, Ier3, Iffo1, Ifi35, Ifrd2, Ift172, Ift22, Ift54, Iftap, Igbp1, Imp3, Ikbke, Ikzf5, Il4ra, Ilk,
Ilkap, Immp1l, Impdh2, Inafm1, Inca1, Ing3, Ing4, Inip, Inpp5e, Inppl1, Ints2, Ints3, Ints4, Ints5, Ints6, Ints8, Ipo4, Ipo7, Ipo8, Ipp, Iqcb1, Iqcc, Iqck, Irak1, Irak2,
Irak4, Ireb2, Isg20l2, Isoc2a, Isy1, Itch, Itgav, Itgb3bp, Itm2b, Itpa, Itpr3, Jak3, Jmjd7, Jmy, Josd2, Jrk, Jtb, Junb, Kansl2, Kars1, Kat14, Kat2a, Kat5, Katnal1, Kcnk5,
Kctd13, Kctd18, Kctd21, Kctd5, Kdm2b, Kdm5b, Khdc4, Kif11, Kif18b, Mpp1, Kif24, Kif2c, Kif3a, Kif3b, Kif3c, Kifbp, Kiss1r, Sco1, Klhdc3, Klhl11, Klhl12, Klhl18, Klhl8, Kpna2, Kpnb1,
Kptn, Krit1, Krtcap2, Ksr2, Kti12, Kxd1, L3mbtl2, Lamp1, Lamp2, Lars2, Lca5l, Lclat1, Lekr1, Leng8, Leo1, Lias, Litaf, Llgl1, Llgl2, Lman2, Lmna, Lonp2, Lpar2, Lrig2, Lrp10,
Lrpprc, Lrrc51, Lrrc58, Lrwd1, Lsm5, Lsm7, Lta, Luc7l3, Ly9, Lypla1, Lyrm9, Macroh2a1, Mad2l1bp, Mad2l2, Mageh1, Magt1, Malsu1, Manbal, Manf, Map1lc3a, Map2k3, Map3k11, Map3k12, Mapk14, Mapk1ip1,
Mapk9, Mapkapk3, Marchf2, Marchf8, Mark3, Mast3, Mavs, Mbip, Mbnl3, Mcfd2, Mcm3, Mcub, Mdc1, Med10, Med12, Med16, Med18, Med22, Med24, Med4, Med6, Men1, Mesd, Metap1, Mettl18,
Mff, Mfn1, Mfsd8, Micu1, Mier2, Mif4gd, Miip, Mims1, Minpp1, Mipep, Mir1893, Mir212, Mir3091, Mir320, Mir3960, Mir5122, Mir718, Mirt1, Mis18a, Mitd1, Mlh1, Mlh3, Mllt3, Mmaa, Mmab,
Mms22l, Mob1a, Mob1b, Mocos, Mocs1, Mgat1, Mgat2, Mok, Mon1b, Mospd3, Mpdu1, Mpi, Mpv17, Mpzl1, Mpzl3, Mre11a, Mrpl10, Mrpl11, Mrpl14, Mrpl16, Mrpl27, Mrpl37, Mrpl38, Mrpl57, Mrps10,
Mrps25, Mrps26, Mrps33, Mrps35, Mrtfb, Msh6, Msrb2, Mst1, Mt1, Mt2, Mtch1, Mterf3, Mtf2, Mtfr2, Mtg2, Mthfsd, Mtif2, Mtor, Mtpap, Mtres1, Mtrex, Mtrr, Mul1, Mvb12a, Mxi1,
Mycbp2, Mydgf, Myo1d, Mzt2, N4bp3, Naa10, Naa30, Naa38, Naa50, Nacc1, Nae1, Naf1, Naip5, Naip7, Nap1l2, Napg, Napsa, Naxd, Naxe, Nbeal2, Ncaph, Ncbp1, Nckipsd, Ncoa3, Ncstn,
Ndc1, Drg1, Ndrg3, Ndufa12, Ndufa3, Ndufa6, Ndufa7, Ndufa8, Ndufa9, Ndufaf1, Ndufaf5, Ndufaf7, Ndufaf8, Ndufb10, Ndufb11, Ndufb4, Ndufs1, Ndufv2, Nek1, Nelfe, Nemf, Neu1, Nfatc1, Nfrkb, Nfu1,
Nfyb, Ngly1, Nhp2, Nicn1, Ninl, Nipsnap3b, Nit1, Nkiras2, Nmd3, Nme5, Nme6, Nob1, Noc3l, Noc4l, Nol8, Nomo1, Nono, Nop56, Nop9, Nopchap1, Npc2, Npm3, Nr2c1, Nsa2, Nsf,
Nsfl1c, Nsun5, Nthl1, Nubpl, Nudt1, Nudt13, Nudt16l1, Nufip1, Nup153, Nup93, Nutf2, Nxf1, Nxt1, Ocrl, Ogg1, Ola1, Olfml2b, Opa3, Id3, Orai3, Orc2, Os9, Osbpl3, Osbpl7, Osbpl9,
Oscp1, Osgep, Osgepl1, Osgin2, Ost4, Ostc, Ostm1, Otud6b, Ovca2, Oxnad1, Pabpc1, Pabpn1, Pacrgl, Pafah1b2, Pafah1b3, Pafah2, Pak4, Pam16, Panx1, Papola, Papolg, Papss1, Pard6a, Parp4, Parp6,
Pbdc1, Pbk, Pbxip1, Pcgf3, Pcid2, Pcif1, Pcsk7, Pdcd11, Pdcd2, Pdcd6ip, Pdcd7, Pdcl, Pdf, Pdgfa, Pdha1, Pdhx, Pdia3, Pdik1l, Pdk1, Pdp2, Pdxk-ps, Pelp1, Pex10, Pex19, Pex6,
Pfdn2, Pfn1, Pgap3, Pigf, Pgls, Phactr4, Phaf1, Phc3, Phf1, Phf11a, Phf21b, Phka1, Phlda3, Phospho1, Phrf1, Phtf1os, Phyh, Pi4ka, Pias1, Piga, Pign, Pigo, Pigq, Pigs, Pigt,
Pigv, Pigyl, Pih1d2, Pik3c2a, Pim3, Pin4, Pip4k2b, Pip4k2c, Pip4p2, Pip5k1a, Pip5k1c, Pisd, Pithd1, Pitpnm1, Pitrm1, Plcg1, Plek2, Plekha4, Plgrkt, Plin3, Plk2, Plpp5, Plxnb2, Pms2, Pmvk,
Pnn, Pnpla3, Pnpt1, Poc1a, Pofut2, Pogk, Pola2, Pold4, Poln, Rpa2, Polr1e, Polr1has, Polr2c, Polr2g, Polr2j, Polr3d, Polr3f, Polr3g, Polr3h, Pomgnt1, Pop4, Pot1a, Pot1b, Ppargc1b, Ppcdc,
Ppdpf, Ppib, Ppil2, Ppil3, Ppil4, Ppp1r15a, Ppp1r15b, Ppp1r37, Ppp2r1a, Ppp2r3a, Ppp4r3b, Pqbp1, Pradc1, Praf2, Prc1, Prcc, Prelid1, Prim1, Primpol, Prkab2, Prkar1a, Prkcsh, Prmt2, Prodh, Prpf18,
Prps2, Psd4, Psen1, Psip1, Pskh1, Psma1, Psma2, Psma7, Psmb4, Psmb6, Psmb7, Psmc3, Psmd2, Psmd3, Psmd6, Psme3, Psmg3, Psph, Ptcd1, Ptcd2, Ptpa, Ptpn3, Pttg1ip, Pum1, Pum2,
Pus3, Pwp2, Pycr1, Pycr2, Pycr3, Qsox2, Qtrt1, R3hcc1, R3hdm4, Rab10, Rab11a, Rab11fip1, Rab11fip4os1, Rab12, Rab1b, Rab33b, Rab5a, Rab5b, Rab5c, Rabep1, Rabepk, Rabgap1l, Rabif, Rabl2, Rad23a,
Rad50, Rad51c, Rad52, Rad54b, Rad54l2, Rad9a, Rae1, Ralgapa1, Ranbp10, Ranbp2, Ranbp3, Ranbp6, Rara, Rasa1, Rasal2, Rasl2-9, Rassf7, Rbbp9, Rbfa, Rbm14, Rbm28, Rbm39, Rbm7, Rbm8a, Rbmx2,
Rbsn, Rc3h2, Rcan1, Rdh12, Rdh13, Recql5, Reep2, Rela, Rell1, Repin1, Rexo1, Rexo4, Rfesd, Rftn1, Rgs14, Rhbdd2, Rida, Rin3, Rmc1, Rmdn1, Rmdn3, Rmi1, Rmi2, Rnaseh1, Rnaseh2a,
Rnaseh2c, Rnaset2a, Rnf103, Rnf111, Rnf113a2, Rnf123, Rnf169, Rnf170, Rnf185, Rnf2, Rnf216, Rnf7, Rnps1, Rp2, Rpain, Rpap3, Rpl10, Rpl13, Rpl22, Rpl27a, Rpl30, Rpl35, Rpl36, Rpl36a, Rpl37a,
Rpl39, Rpl41, Rplp1, Rpp38, Rpph1, Rprd1b, Rps13, Rps15, Rps2, Rps26, Rps27, Rps27l, Rps27rt, Rps5, Rrm1, Rrn3, Rrp12, Rrp9, Rsad1, Rsl1d1, Rsph3a, Rsrc1, Rtca, Rtf1, Rtf2,
Rtn4, Rundc3a, Ruvbl1, Ruvbl2, Rwdd2b, Rwdd4a, Rybp, S100a11, S1pr2, Samd9l, Sar1a, Saraf, Sbds, Sbno1, Sbno2, Scai, Scap, Sccpdh, Scfd2, Scrib, Scrn2, Sdc4, Sdha, Sec13, Sec22b,
Sec23ip, Sec24c, Sec61a2, Selenoh, Selenoo, Senp2, Senp7, Sephs2, Septin1, Serac1, Serf2, Sergef, Serpinb9, Setd6, Wbp4, Sf3b2, Sf3b5, Sgo1, Sh3bgrl3, Sh3glb2, Shcbp1, Shisa5, Shmt1, Shoc2, Simc1,
Sinhcaf, Sir2l1, Siral2, Sirt1, Sirt2, Six1, Skic8, Slain2, Slc16a13, Slc18a1, Dda1, Slc1a5, Slc25a14, Slc25a20, Slc25a32, Slc25a44, Slc25a53, Slc26a2, Slc29a3, Slc2a8, Slc30a7, Slc35a2, Slc35a3, Slc35a5, Slc35b4,
Slc35d1, Slc35f6, Slc38a9, Slc39a14, Slc39a6, Slc41a3, Slc43a3, Slc46a3, Slc50a1, Rft1, Slc66a1, Slc72a1, Slc7a6os, Slc9a1, Slc9d1, Slf1, Slu7, Slx1b, Smap2, Smarcb1, Smarcc1, Smarcd1, Smc2, Smg5, Smg6,
Smg8, Smim12, Smim13, Smim14, Smim15, Smim8, Smpd1, Smpd2, Smyd5, Snapc3, Snapc5, Snapin, Snf8, Snhg17, Snhg20, Snhg26, Snhg5, Snhg9, Snip1, Snrk, Snrnp25, Snrnp27, Snrnp40, Snrnp70, Snrpb,
Snrpb2, Snrpc, Snw1, Snx18, Snx27, Snx29, Socs1, Sos1, Sp100, Spag5, Spag7, Spata17, Spata2, Spata6, Spata7, Spc25, Spdl1, Specc1l, Spef2, Spg21, Sphk2, Spice1, Spout1, Spring1, Spryd4,
Sra1, Srp14, Srp68, Srrd, Srrm2, Srrt, Srsf11, Srsf4, Srsf7, Srsf9, Ss18l2, Ssh2, Stam, Stam2, Stambp, Stard5, Stard6, Stat2, Stk11ip, Stk16, Stk25, Stmn1, Strap, Strn, Stx18,
Stx1a, Stx8, Sucla2, Suclg1, Suds3, Sugp1, Sumf2, Supt3, Surf1, Suv39h1, Syne3, Syp, Syvn1, Tab3, Tada2a, Taf1, Taf1c, Taf9, Tagln2, Tamm41, Tap1, Tap2, Tarbp1, Tasp1, Tbc1d10c,
Tbc1d12, Tbc1d16, Tbc1d20, Tbc1d22b, Tbc1d2b, Tbc1d32, Tbc1d7, Tbck, Tceal8, Tceanc, Tcf19, Tcof1, Tcp11l2, Tedc2, Tent2, Polk, Terf2ip, Tert, Tesk1, Tfb1m, Tgds, Thap7, Them6, Thoc1, Thoc3,
Thop1, Thsd1, Thyn1, Tifab, Timm10, Timm10b, Timm21, Timm22, Tm7sf2, Tm9sf2, Tma16, Tma7, Tmbim4, Tmc8, Tmco1, Tmed4, Tmem106a, Tmem107, Tmem115, Tmem134, Tmem141, Tmem170, Tmem179b, Tmem18, Tmem184c,
Tmem192, Tmem201, Tmem208, Tmem209, Tmem214, Tmem219, Tmem220, Tmem234, Tmem242, Tmem35b, Tmem44, Tmem59, Tmem60, Tmem68, Tmem97, Tmem9b, Tmf1, Tmod3, Tmub1, Tmub2, Tmx1, Tnpo3, Tollip, Tomm5, Tomm7,
Tomm70a, Tonsl, Top1, Top2b, Top3b, Topbp1, Tor1a, Tor1b, Tpp1, Tpp2, Tppp, Tpt1, Traip, Tram1, Trap1, Trappc1, Trappc12, Trappc13, Triap1, Trim11, Trim34a, Trim68, Trip12, Trir, Trmt1l,
Trmt5, Trmt61a, Trnau1ap, Trp53, Trp53rkb, Trpc4ap, Tsacc, Tsen54, Tsnax, Tspan31, Tspan4, Tspan6, Tsr1, Ttc1, Ttll12, Tuba1c, Tubb2a, Tubb4b, Tubd1, Tubg2, Tug1, Tulp3, Tusc2, Tut7, Tvp23b,
Twf1, Twf2, Twnk, Txlna, Txn1, Txnl1, Tysnd1, U2surp, Uap1l1, Uba1, Ubap2l, Ube2d2a, Ube2g1, Ube2g2, Ube4a, Ubfd1, Uba52, Ubl4a, Ubn1, Ubr1, Ubr2, Ubr3, Ubr4, Ubr7, Ubxn1,
Ubxn2a, Ubxn2b, Ubxn6, Ubxn7, Uck1, Ufm1, Ugdh, Uggt1, Uhmk1, Uhrf2, Uimc1, Ulk1, Umad1, Unc50, Upf1, Upf2, Uqcc2, Uqcc5, Uqcr10, Uqcr11, Uqcrq, Urb1, Usp11, Usp16, Usp21,
Usp36, Usp48, Usp5, Utp14a, Utp15, Uxs1, Vamp1, Vamp2, Vamp3, Vamp4, Vars2, Vcpip1, Vdac2, Vdac3, Virma, Vma22, Vmn2r29, Vps11, Vps18, Vps33a, Vps33b, Vps37a, Vps37b, Vps4a, Vps51,
Vps52, Vrk1, Vsir, Was, Washc2, Washc4, Wbp1, Wbp11, Wdr11, Wdr24, Wdr3, Wdr35, Wdr36, Wdr5, Wdr53, Wdr54, Wdr55, Wdr62, Wdr7, Wdr73, Wdr90, Wdr93, Wrap73, Wwp1, Xkr8,
Xlr3c, Xpo4, Xpo6, Xrcc2, Rad51, Xrcc4, Xrcc5, Xrcc6, Yars1, Yipf2, Yipf3, Yju2b, Ythdf2, Ywhag, Ywhah, Zbed3, Zbed5-ps, Zbtb3, Zbtb39, Zbtb40, Zbtb43, Zbtb44, Zbtb9, Zc3h18, Zcchc4, Zdhhc4,
Zfand1, Zfand2a, Zfp119b, Zfp120, Zfp128, Zfp133-ps, Zfp14, Zfp157, Zfp174, Zfp182, Zfp207, Zfp229, Zfp251, Zfp266, Zfp267, Zfp275, Zfp280c, Zfp300, Zfp319, Zfp329, Zfp335, Zfp346, Zfp35, Zfp354b, Zfp358,
Zfp382, Zfp384, Zfp386, Zfp397, Zfp40, Zfp407, Zfp418, Zfp455, Zfp456, Zfp457, Zfp526, Zfp53, Zfp54, Zfp560, Zfp568, Zfp58, Zfp580, Zfp593, Zfp595, Zfp598, Zfp607a, Zfp62, Zfp638, Zfp65, Zfp672,
Zfp677, Zfp688, Zfp69, Zfp7, Zfp709, Zfp712, Zfp729a, Zfp746, Zfp747, Zfp748, Zfp764, Zfp772, Zfp773, Zfp780b, Zfp786, Zfp799, Zfp808, Zfp809, Zfp82, Zfp850, Zfp862-ps, Zfp866, Zfp87, Zfp870, Zfp871,
Zfp874a, Zfp874b, Zfp90, Zfp932, Zfp934, Zfp935, Zfp947, Zfp949, Zfp953, Zfp959, Zfp971, Zfp974, Zfp994, Zfr, Zfyve16, Zfyve27, Zkscan3, Zkscan6, Zmat1, Znhit2, Znrd2, Zpr1, Zranb2, Zscan22
